Organism: Homo sapiens
Source: Harmonizome dataset DGIdb Drug Targets 2026
Set type: drug
Association: protein-drug associations by data aggregation and curation
Measurement: association by data aggregation

Genes (11):
TNNC1, CALM1, ATP1A1, CACNA1A, SLC25A20, KCNQ1, KCNQ4, SCN5A, CYP2D6, IDH1, EHMT2

Set: BEPRIDIL
Link: https://dgidb.org/results?searchType=drug&searchTerms=BEPRIDIL
